GO term: NSL complex
Species: Homo sapiens
Database: Gene Ontology annotations
Description: A histone acetyltransferase complex that catalyzes the acetylation of a histone H4 lysine residues at several positions. In human, it contains the catalytic subunit MOF, NSL1/KIAA1267, NSL2/KANSL2, NSL3/KANSL3, MCRS1, PHF20, OGT1, WDR5 and HCF1.
Identifier: GO:0044545
Synonyms: non-specific lethal complex
Parent terms: is a H4 histone acetyltransferase complex
Aspect: cellular component
Evidence codes: IBA biological aspect of ancestor; IDA direct assay; IEA electronic annotation

Genes annotated directly (11):
- HCFC1 (host cell factor C1): part of, IDA PMID:20018852
- KANSL1 (KAT8 regulatory NSL complex subunit 1): part of, IDA PMID:20018852; IDA PMID:27768893; IDA PMID:33657400; IBA
- KANSL1L (KAT8 regulatory NSL complex subunit 1 like): part of, IBA
- KAT8 (lysine acetyltransferase 8): part of, IDA PMID:19854137; IDA PMID:20018852; IDA PMID:27292636; IDA PMID:27768893; 3 more
- PHF20 (PHD finger protein 20): part of, IDA PMID:20018852; IBA
- MCRS1 (microspherule protein 1): part of, IDA PMID:20018852; IBA
- KANSL3 (KAT8 regulatory NSL complex subunit 3): part of, IDA PMID:20018852; IDA PMID:27768893; IBA; IEA
- PHF20L1 (PHD finger protein 20 like 1): part of, IBA
- WDR5 (WD repeat domain 5): part of, IDA PMID:20018852; IBA
- OGT (O-linked N-acetylglucosamine (GlcNAc) transferase): part of, IDA PMID:20018852
- KANSL2 (KAT8 regulatory NSL complex subunit 2): part of, IDA PMID:20018852; IBA; IEA
